T cells
Homo sapiens, ImSig immune signatures

Genes (129):
ABLIM1, ADTRP, APBB1IP, ARHGAP15, ARHGAP25, ARHGAP45, ARHGAP9, BCL11B, BIN2, BTK, C12orf57, C1orf162, CALHM6, CAMK4, CCL19, CCR7, CD2, CD27, CD28, CD3D, CD3E, CD3G, CD48, CD5, CD52,
CD6, CD8A, CD96, CDR2, CORO1A, CRTAM, CXCL9, CXCR6, CYTIP, DGKA, DOCK10, DOCK2, DOCK8, DOCK9, DPEP2, EEIG1, EPHX2, EVI2A, EVI2B, FLI1, FLT3LG, FYB1, FYN, GAB3, GIMAP2,
GIMAP4, GIMAP5, GIMAP6, GIMAP7, GMFG, GPR171, GPR18, GPRASP1, GZMK, HCST, HVCN1, ICOS, IL10RA, IL16, IL23A, IL7R, INPP4B, ITGAL, ITK, JAML, KLHL6, KLRB1, LAT, LCK, LCP1,
LDLRAP1, LEF1, LRRN3, LY86, MAL, NCF1B, NELL2, NLRC3, NOG, NOSIP, NR3C2, OXNAD1, PARVG, PASK, PCED1B, PIK3IP1, PLEKHB1, PRKCH, PRKCQ, PRKCQ-AS1, PSTPIP1, PTPRCAP, PVRIG, RASGRF2, RASSF5,
RCAN3, RCSD1, RGS18, RHOH, RNF157, SASH3, SCML4, SH2D1A, SIRPG, SLA, SP140, SPOCK2, STMN3, TARP, TBC1D10C, TCF7, TESPA1, THEM4, TMEM204, TNFRSF25, TNFRSF9, TRABD2A, TRAC, TRAF3IP3, TRAT1,
TRBC1, TRGC2, TRGV9, UBASH3A
